# variegate porphyria pathway

Organism: Homo sapiens
Source: Rat Genome Database Pathway Ontology annotations
Evidence codes: EXP inferred from experiment

One of several liver porphyrias, all resulting from alterations in the heme biosynthetic pathway. Here, the deficient enzyme is protoporphyrinogen oxidase.

Genes annotated directly: EXP from SMPDB (15):
ALAD, ALAS1, BLVRA, COX10, COX15, CPOX, FECH, FTMT, GUSB, HMBS, HMOX1, PPOX, UGT2B11, UROD, UROS

Identifier: PW:0001785
Synonyms: porphyria variegata disease pathway; protocoproporphyria pathway; protoporphyrinogen oxidase deficiency pathway
Parent terms: is a hepatic porphyria pathway
